Organism: Mus musculus (genes given as human orthologs)
Source: Harmonizome dataset MPO Gene-Phenotype Associations
Set type: phenotype
Association: gene-phenotype associations from phenotyping studies of knockout mice
Measurement: association by various assays depending on phenotype

Genes (39):
- TIE1 (tyrosine kinase with immunoglobulin like and EGF like domains 1)
- UBE3B (ubiquitin protein ligase E3B)
- RAG1 (recombination activating 1)
- PPP1R13B (protein phosphatase 1 regulatory subunit 13B)
- ZBTB46 (zinc finger and BTB domain containing 46)
- PIK3CA (phosphatidylinositol-4,5-bisphosphate 3-kinase catalytic subunit alpha)
- ANGPTL4 (angiopoietin like 4)
- SOX18 (SRY-box transcription factor 18)
- CCBE1 (collagen and calcium binding EGF domains 1)
- LYVE1 (lymphatic vessel endothelial hyaluronan receptor 1)
- SYK (spleen associated tyrosine kinase)
- CYP51A1 (cytochrome P450 family 51 subfamily A member 1)
- CYP26B1 (cytochrome P450 family 26 subfamily B member 1)
- NRP2 (neuropilin 2)
- DSTN (destrin, actin depolymerizing factor)
- RAMP2 (receptor activity modifying protein 2)
- NF1 (neurofibromin 1)
- ANTXR2 (ANTXR cell adhesion molecule 2)
- PDPN (podoplanin)
- GJB2 (gap junction protein beta 2)
- PLCG2 (phospholipase C gamma 2)
- FLT4 (fms related receptor tyrosine kinase 4)
- KDR (kinase insert domain receptor)
- TMEM204 (transmembrane protein 204)
- PROX1 (prospero homeobox 1)
- FOXC2 (forkhead box C2)
- EFNB2 (ephrin B2)
- IGHM (immunoglobulin heavy constant mu)
- ELK3 (ETS transcription factor ELK3)
- PTGER4 (prostaglandin E receptor 4)
- LPAR4 (lysophosphatidic acid receptor 4)
- HEG1 (heart development protein with EGF like domains 1)
- VEGFC (vascular endothelial growth factor C)
- ANGPT2 (angiopoietin 2)
- TBX1 (T-box transcription factor 1)
- VEZF1 (vascular endothelial zinc finger 1)
- VEGFA (vascular endothelial growth factor A)
- PTPN14 (protein tyrosine phosphatase non-receptor type 14)
- CLEC1B (C-type lectin domain family 1 member B)

Gene list: abnormal lymphatic vessel morphology
any structural anomaly of the network of vessels which carries lymph around the body (Mammalian Phenotype Ontology, MP_0001879)
Link: http://www.informatics.jax.org/searches/Phat.cgi?id=MP:0001879
